mirk
Homo sapiens, Harmonizome dataset GeneRIF Biological Term Annotations

Set type: biological term
Association: gene-biological term associations from literature-supported statements describing functions of genes
Measurement: association by literature curation

Genes (8):
- MAPK11 (mitogen-activated protein kinase 11)
- MAPK14 (mitogen-activated protein kinase 14)
- DYRK1B (dual specificity tyrosine phosphorylation regulated kinase 1B)
- BCL2L1 (BCL2 like 1)
- BCL2 (BCL2 apoptosis regulator)
- CDKN1B (cyclin dependent kinase inhibitor 1B)
- MAP2K3 (mitogen-activated protein kinase kinase 3)
- BAX (BCL2 associated X, apoptosis regulator)
